# poly(A) binding

Organism: Candidozyma auris
Source: Gene Ontology annotations
Aspect: molecular function
Evidence codes: IEA electronic annotation

Binding to a sequence of adenylyl residues in an RNA molecule, such as the poly(A) tail, a sequence of adenylyl residues at the 3' end of eukaryotic mRNA.

Genes annotated directly (1):
- B9J08_002253: enables, IEA

Identifier: GO:0008143
Synonyms: poly(A) binding, within an RNA molecule; poly(rA) binding; poly-A binding; polyadenylate binding
Parent terms: is a poly-purine tract binding
